# positive regulation of granulocyte chemotaxis

Organism: Sus scrofa
Source: Gene Ontology annotations
Aspect: biological process
Evidence codes: IBA biological aspect of ancestor; IEA electronic annotation

Any process that increases the rate, frequency or extent of granulocyte chemotaxis. Granulocyte chemotaxis is the movement of a granulocyte in response to an external stimulus.

Genes annotated directly (1):
- S100A14 (S100 calcium binding protein A14): involved in, IBA; IEA

Further genes annotated to more specific terms (11):
- C3AR1 (complement C3a receptor 1)
- C5AR1 (complement C5a receptor 1)
- CCL19 (C-C motif chemokine ligand 19)
- CD74 (CD74 molecule)
- FGD4 (FYVE, RhoGEF and PH domain containing 4)
- IL23A (interleukin 23 subunit alpha)
- MCU (mitochondrial calcium uniporter)
- MDK (midkine)
- MOSPD2 (motile sperm domain containing 2)
- PERP (p53 apoptosis effector related to PMP22)
- XCL1 (chemokine (C motif) ligand 1)

Identifier: GO:0071624
Parent terms: is a positive regulation of leukocyte chemotaxis; is a regulation of granulocyte chemotaxis
Regulates: positively regulates granulocyte chemotaxis
Child terms with annotated genes: positive regulation of neutrophil chemotaxis (11)
